Organism: Mus musculus
Source: Gene Ontology annotations
Aspect: molecular function
Evidence codes: IEA electronic annotation; ISO sequence orthology

Genes annotated directly (1):
- Clec4g (C-type lectin domain family 4, member g): enables, IEA; ISO

GO term: virus coreceptor activity
Combining with a virus component, and in cooperation with a nearby primary receptor, initiating a change in cell activity.
Identifier: GO:0120274
Synonyms: viral coreceptor activity
Parent terms: is a exogenous protein binding
